# Endopeptidase Regulator Activity (GO:0061135)

Organism: Homo sapiens
Source: Enrichr library GO Molecular Function 2026
Set type: genes annotated to a Gene Ontology molecular function
Resource: http://www.geneontology.org/

Genes (52):
PSMF1, LPA, APH1B, PSENEN, A2M, SPINT2, ADRM1, CSTB, SMR3B, NDUFA13, ABCA2, PI3, PSMD14, MALT1, CST7, FURIN, ITIH4, TFPI, NRDC, ROCK2, SERPINF2, CST3, SLPI, RENBP, NLRC4,
OPRPN, UCHL5, CAST, SERPINE1, PZP, APH1A, PSME3, LGMN, SPP2, ITIH2, ITIH3, NCSTN, SMR3A, WFDC2, VSIR, PSME2, PCSK5, PCSK1N, SPINK1, SPINK2, RECK, SERPIND1, PSME1, THBS1, USP14,
AHSG, PROS1
